NAD+-protein-histidine ADP-ribosyltransferase activity
Danio rerio, Gene Ontology annotations

Catalysis of the reaction: L-histidyl-[protein] + NAD+ = H+ + Nt-(ADP-D-ribosyl)-L-histidyl-[protein] + nicotinamide.

Identifier: GO:0140815
Parent terms: is a NAD+-protein mono-ADP-ribosyltransferase activity
Aspect: molecular function
Evidence codes: IEA electronic annotation; ISS sequence or structural similarity

Genes annotated directly (1):
- parp1 (poly (ADP-ribose) polymerase 1): enables, ISS; IEA
